Human adenovirus 49 DNA Binding Protein
Homo sapiens, Enrichr library Virus-Host PPI P-HIPSTer 2020

Set type: human proteins that interact, or are predicted to interact, with a virus or viral protein
Resource: http://phipster.org/

Genes (29):
- APP (amyloid beta precursor protein)
- BAG3 (BAG cochaperone 3)
- CDC23 (cell division cycle 23)
- CDK2 (cyclin dependent kinase 2)
- CHERP (calcium homeostasis endoplasmic reticulum protein)
- CSNK2A1 (casein kinase 2 alpha 1)
- CTNNB1 (catenin beta 1)
- EP300 (EP300 lysine acetyltransferase)
- FN1 (fibronectin 1)
- GRB2 (growth factor receptor bound protein 2)
- H2AC4 (H2A clustered histone 4)
- H2AC7 (H2A clustered histone 7)
- H4C1 (H4 clustered histone 1)
- HLA-C (major histocompatibility complex, class I, C)
- NPM1 (nucleophosmin 1)
- PRPF40A (pre-mRNA processing factor 40A)
- SFN (stratifin)
- SRC (SRC proto-oncogene, non-receptor tyrosine kinase)
- STAT1 (signal transducer and activator of transcription 1)
- TCERG1 (transcription elongation regulator 1)
- TRIM28 (tripartite motif containing 28)
- UBC (ubiquitin C)
- UBD (ubiquitin like modifier D)
- YWHAB (tyrosine 3-monooxygenase/tryptophan 5-monooxygenase activation protein beta)
- YWHAE (tyrosine 3-monooxygenase/tryptophan 5-monooxygenase activation protein epsilon)
- YWHAG (tyrosine 3-monooxygenase/tryptophan 5-monooxygenase activation protein gamma)
- YWHAH (tyrosine 3-monooxygenase/tryptophan 5-monooxygenase activation protein eta)
- YWHAQ (tyrosine 3-monooxygenase/tryptophan 5-monooxygenase activation protein theta)
- YWHAZ (tyrosine 3-monooxygenase/tryptophan 5-monooxygenase activation protein zeta)
